Organism: Homo sapiens
Source: Enrichr library Rummagene kinases
Set type: gene sets mined from supplementary tables of open-access papers
Resource: https://rummagene.com/

Genes (42):
MYH14 DNMT3B PLCB1 TGM6 GNAS TNNT1 CD40 CYP24A1 CST3 KCNQ2 TBX1 ABHD12 KCNC3 PANK2 SS18L1 NOP56 PEX26 PCNT COL6A2 ADA CTSA CHRNA4 THBD PRKCG ETFB
COL9A3 FOXA2 SNTA1 COL6A1 SLC52A3 JAG1 PRODH ZNF335 CHCHD10 SYNJ1 HPS4 TMPRSS3 ARFGEF2 CCDC8 FTCD MGME1 IFNGR2

Set: PMC6263041-12883 2018 1199 MOESM3 ESM.xlsx-Sheet1-DMPK DMPK
Study: PMC6263041
